Phenotype: abnormal heart looping
Species: Mus musculus
Database: Mouse Genome Informatics, Mammalian Phenotype annotations of single-gene genotypes
Description: any anomaly in the characteristic morphogenetic movements where the primitive heart tube loops asymmetrically during early development; this looping brings the primitive heart chambers into alignment preceding their future integration
Identifier: MP:0000269
Synonyms: abnormal cardiac looping
Parent terms: is a abnormal heart development
Child terms with annotated genes: failure of heart looping (44); abnormal direction of heart looping (40); delayed heart looping (9)

Genes whose perturbation gives this phenotype (70):
- Fuz (fuzzy planar cell polarity protein): Fuz<em1(IMPC)Mbp>/Fuz<em1(IMPC)Mbp>
- Tedc1 (tubulin epsilon and delta complex 1): Tedc1<em1(IMPC)Tcp>/Tedc1<em1(IMPC)Tcp>
- Sass6 (SAS-6 centriolar assembly protein): Sass6<em1(IMPC)Bay>/Sass6<em1(IMPC)Bay>
- Foxh1 (forkhead box H1): Foxh1<tm1Jlw>/Foxh1<tm1Jlw> PMID:15363409
- Flnc (filamin C, gamma): Flnc<em1(IMPC)Bay>/Flnc<em1(IMPC)Bay>
- Bmp4 (bone morphogenetic protein 4): Bmp4<tm1Blh>/Bmp4<tm1Blh> PMID:12361961
- Tmod1 (tropomodulin 1): Tmod1<tm1Sung>/Tmod1<tm1Sung> PMID:12543641
- Bcor (BCL6 interacting corepressor): Bcor<Gt(XE541)Byg>/Y
- Qki (quaking, KH domain containing RNA binding): Qki<qk-k2>/Qki<qk-k2> PMID:16470614; Qki<qk-l1>/Qki<qk-l1> PMID:16470614
- Tgds (TDP-glucose 4,6-dehydratase): Tgds<em1(IMPC)Mbp>/Tgds<em1(IMPC)Mbp>
- Disp1 (dispatched RND transporter family member 1): Disp1<tm1Pab>/Disp1<tm1Pab> PMID:12372301
- Isyna1 (myo-inositol 1-phosphate synthase A1): Isyna1<em1(IMPC)Bay>/Isyna1<em1(IMPC)Bay>
- Intu (inturned planar cell polarity protein): Intu<tm1.2Aliu>/Intu<tm1.2Aliu> PMID:20067783
- Nodal (nodal growth differentiation factor): Nodal<tm2Rob>/Nodal<tm2Rob> PMID:12091315; Nodal<TgR(MPSVNeo)413.dRob>/Nodal<tm4Rob> PMID:12842913; Nodal<tm1Rob>/Nodal<tm2Rob> PMID:12091315
- Ift140 (intraflagellar transport 140): Ift140<cauli>/Ift140<cauli> PMID:23469164
- Ovol2 (ovo like zinc finger 2): Ovol2<tm1Xdai>/Ovol2<tm1Xdai> PMID:16423343; Ovol2<tm1Sito>/Ovol2<tm1Sito> PMID:17573777
- Hand1 (heart and neural crest derivatives expressed 1): Hand1<tm1Eno>/Hand1<tm1Eno> PMID:9500550
- Rdh10 (retinol dehydrogenase 10 (all-trans)): Rdh10<trex>/Rdh10<trex> PMID:22319578
- Ift46 (intraflagellar transport 46): Ift46<tm1Cnu>/Ift46<tm1Cnu> PMID:25722189
- Bicc1 (BicC family RNA binding protein 1): Bicc1<em1(IMPC)Mbp>/Bicc1<em1(IMPC)Mbp>
- Myl7 (myosin, light polypeptide 7, regulatory): Myl7<tm1(cre)Krc>/Myl7<tm1(cre)Krc> PMID:14573518
- Zic3 (zinc finger protein of the cerebellum 3): Zic3<tm1Bca>/Y PMID:23184148; Zic3<tm1Bca>/Zic3<tm1Bca> PMID:23184148; Zic3<Ka>/Zic3<Ka> PMID:15384171; 6 more
- Nkx2-5 (NK2 homeobox 5): Nkx2-5<tm2Siz>/Nkx2-5<tm2Siz> PMID:15085192; Nkx2-5<tm2.1Mwc>/Nkx2-5<tm2.1Mwc> PMID:28352650; Nkx2-5<tm3.1Mwc>/Nkx2-5<tm3.1Mwc> PMID:28352650
- Ift52 (intraflagellar transport 52): Ift52<em1(IMPC)Bay>/Ift52<em1(IMPC)Bay>
- Cyp26a1 (cytochrome P450, family 26, subfamily a, polypeptide 1): Cyp26a1<tm1.1Ptk>/Cyp26a1<tm1.1Ptk> PMID:11157778
- Tpm1 (tropomyosin 1, alpha): Tpm1<em1Clo>/Tpm1<+> PMID:35243414
- Kdm2a (lysine (K)-specific demethylase 2A): Kdm2a<tm1d(KOMP)Mtok>/Kdm2a<tm1d(KOMP)Mtok> PMID:25463925
- Ift43 (intraflagellar transport 43): Ift43<tm1b(EUCOMM)Hmgu>/Ift43<tm1b(EUCOMM)Hmgu>
- Smo (smoothened, frizzled class receptor): Smo<bnb>/Smo<bnb> PMID:9636176
- Pcgf1 (polycomb group ring finger 1): Pcgf1<tm1.1(KOMP)Vlcg>/Pcgf1<tm1.1(KOMP)Vlcg>
- Kif3a (kinesin family member 3A): Kif3a<tm1Gsn>/Kif3a<tm1Gsn> PMID:10220415; Kif3a<tm1Gsn>/Kif3a<+> PMID:10220415; Kif3a<tm1Noh>/Kif3a<tm1Noh> PMID:10330409
- Tbx3 (T-box 3): Tbx3<tm1Jcib>/Tbx3<tm1Jcib> PMID:17460765
- Elp1 (elongator complex protein 1): Elp1<tm1Id>/Elp1<tm1Id> PMID:22046433; Elp1<tm1.1Id>/Elp1<tm1.1Id> PMID:22046433
- Kmt2b (lysine (K)-specific methyltransferase 2B): Kmt2b<Gena263>/Kmt2b<Gena263> PMID:23826075
- Hacd2 (3-hydroxyacyl-CoA dehydratase 2): Hacd2<tm1b(EUCOMM)Hmgu>/Hacd2<tm1b(EUCOMM)Hmgu> PMID:36693621
- Mib1 (MIB E3 ubiquitin protein ligase 1): Mib1<tm1Art>/Mib1<tm1Art> PMID:16061358
- Ndufb5 (NADH:ubiquinone oxidoreductase subunit B5): Ndufb5<em1(IMPC)Bay>/Ndufb5<em1(IMPC)Bay>
- Efnb2 (ephrin B2): Efnb2<tm1And>/Efnb2<tm1And> PMID:11880349
- Hand2 (heart and neural crest derivatives expressed 2): Hand2<tm1Dsr>/Hand2<tm1Dsr> PMID:9171826
- Mesp1 (mesoderm posterior 1): Mesp1<tm3Ysa>/Mesp1<tm3Ysa> PMID:10393122
- Vcan (versican): Vcan<em2(IMPC)Mbp>/Vcan<em2(IMPC)Mbp>
- Lbx1 (ladybird homeobox 1): Lbx1<tm1Thbr>/Lbx1<tm1Thbr> PMID:12522123
- Cep164 (centrosomal protein 164): Cep164<tm1a(EUCOMM)Wtsi>/Cep164<tm1a(EUCOMM)Wtsi> PMID:29244804
- Eng (endoglin): Eng<tm1Hma>/Eng<tm1Hma> PMID:10625534
- Phc1 (polyhomeotic 1): Phc1<tm1Os>/Phc1<tm1Os> PMID:12122109
- Glmn (glomulin, FKBP associated protein): Glmn<em1(IMPC)Bay>/Glmn<em1(IMPC)Bay>
- Ift88 (intraflagellar transport 88): Ift88<tm1.1Bky>/Ift88<tm1.1Bky> PMID:32702291
- Tbx20 (T-box 20): Tbx20<em1(IMPC)Mbp>/Tbx20<em1(IMPC)Mbp>
- Gjc1 (gap junction protein, gamma 1): Gjc1<tm1.1Kni>/Gjc1<tm1.1Kni> PMID:10903175; Gjc1<tm1Kni>/Gjc1<tm1Kni> PMID:10903175
- Mecom (MDS1 and EVI1 complex locus): Mecom<tm1Mmor>/Mecom<tm1Mmor> PMID:9256345
- Vangl2 (VANGL planar cell polarity 2): Vangl2<Lp>/Vangl2<Lp> PMID:11440971
- Foxj1 (forkhead box J1): Foxj1<tm1.1(cre/ERT2/GFP)Htg>/Foxj1<tm1.1(cre/ERT2/GFP)Htg> PMID:37158461
- Slc30a9 (solute carrier family 30 (zinc transporter), member 9): Slc30a9<em1(IMPC)Bay>/Slc30a9<em1(IMPC)Bay>
- Kcnh2 (potassium voltage-gated channel, subfamily H (eag-related), member 2): Kcnh2<tm1.1Hjd>/Kcnh2<tm1.1Hjd> PMID:18948620
- Krit1 (KRIT1, ankyrin repeat containing): Krit1<tm1.1(KOMP)Vlcg>/Krit1<tm1.1(KOMP)Vlcg>
- Lipt2 (lipoyl(octanoyl) transferase 2 (putative)): Lipt2<em1(IMPC)Bay>/Lipt2<em1(IMPC)Bay>
- Pigq (phosphatidylinositol glycan anchor biosynthesis, class Q): Pigq<tm2b(EUCOMM)Wtsi>/Pigq<tm2b(EUCOMM)Wtsi>
- 4933427D14Rik (RIKEN cDNA 4933427D14 gene): 4933427D14Rik<tm1.1(KOMP)Vlcg>/4933427D14Rik<tm1.1(KOMP)Vlcg> PMID:34241634
- Hif1a (hypoxia inducible factor 1, alpha subunit): Hif1a<tm1Pec>/Hif1a<tm1Pec> PMID:14659802
- Mks1 (MKS transition zone complex subunit 1): Mks1<krc>/Mks1<krc> PMID:19776033
- Hyls1 (HYLS1, centriolar and ciliogenesis associated): Hyls1<em1(IMPC)Tcp>/Hyls1<em1(IMPC)Tcp>
- Nr6a1 (nuclear receptor subfamily 6, group A, member 1): Nr6a1<tm1b(EUCOMM)Wtsi>/Nr6a1<tm1b(EUCOMM)Wtsi>
- Uqcc3 (ubiquinol-cytochrome c reductase complex assembly factor 3): Uqcc3<em1(IMPC)Bay>/Uqcc3<em1(IMPC)Bay>
- C2cd3 (C2 calcium-dependent domain containing 3): C2cd3<em1Brgm>/C2cd3<em1Brgm> PMID:34211969
- T (brachyury, T-box transcription factor T): T/T PMID:10349618
- Pkd2 (polycystin 2, transient receptor potential cation channel): Pkd2<tm1Dwo>/Pkd2<tm1Dwo> PMID:12062060
- Pibf1 (progesterone immunomodulatory binding factor 1): Pibf1<tm1.1(KOMP)Vlcg>/Pibf1<tm1.1(KOMP)Vlcg>; Pibf1<tm1.1(KOMP)Vlcg>/Pibf1<tm1.1(KOMP)Vlcg> PMID:34241634
- Tmed2 (transmembrane p24 trafficking protein 2): Tmed2<99J>/Tmed2<Gt(PST809)Mfgc> PMID:20178780
- l11Jus16: l11Jus16/l11Jus16 PMID:20511334
- Dync2i2 (dynein 2 intermediate chain 2): Dync2i2<Tn(pb-Act-RFP)1.1Zhu>/Dync2i2<Tn(pb-Act-RFP)1.1Zhu> PMID:37228654

Further genes annotated to more specific terms (70):
- 2700049A03Rik (RIKEN cDNA 2700049A03 gene)
- Acvr2b (activin receptor IIB)
- Aktip (AKT interacting protein)
- Aldh1a2 (aldehyde dehydrogenase family 1, subfamily A2)
- Ccdc160 (coiled-coil domain containing 160)
- Ccm2 (cerebral cavernous malformation 2)
- Cep120 (centrosomal protein 120)
- Cep20 (centrosomal protein 20)
- Cfc1 (cryptic, EGF-CFC family member 1)
- Cited2 (Cbp/p300-interacting transactivator, with Glu/Asp-rich carboxy-terminal domain, 2)
- Dand5 (DAN domain family member 5, BMP antagonist)
- Ddx11 (DEAD/H box helicase 11)
- Dll1 (delta like canonical Notch ligand 1)
- Dnaaf2 (dynein, axonemal assembly factor 2)
- Dync2h1 (dynein cytoplasmic 2 heavy chain 1)
- Dync2li1 (dynein cytoplasmic 2 light intermediate chain 1)
- Ephb4 (Eph receptor B4)
- Fgfr1 (fibroblast growth factor receptor 1)
- Fhod3 (formin homology 2 domain containing 3)
- Foxo1 (forkhead box O1)
- Furin (furin, paired basic amino acid cleaving enzyme)
- Gata4 (GATA binding protein 4)
- Gng5 (G protein subunit gamma 5)
- gpg1
- gpg2
- gpg5
- Gtf2i (general transcription factor II I)
- Gtf2ird1 (general transcription factor II I repeat domain-containing 1)
- Hira (histone cell cycle regulator)
- Ift122 (intraflagellar transport 122)
- Ift172 (intraflagellar transport 172)
- Ift38 (intraflagellar transport 38)
- Ift57 (intraflagellar transport 57)
- Invs (inversin)
- Isl1 (ISL1 transcription factor, LIM/homeodomain)
- Kdm6a (lysine (K)-specific demethylase 6A)
- Kif3b (kinesin family member 3B)
- lra3b
- Mapk7 (mitogen-activated protein kinase 7)
- Mbd4 (methyl-CpG binding domain protein 4)
- Med12 (mediator complex subunit 12)
- Mef2c (myocyte enhancer factor 2C)
- Megf8 (multiple EGF-like-domains 8)
- Mgat1 (mannoside acetylglucosaminyltransferase 1)
- Ncstn (nicastrin)
- nt (no turning deletion region)
- Paxip1 (PAX interacting (with transcription-activation domain) protein 1)
- Pcsk6 (proprotein convertase subtilisin/kexin type 6)
- Pkn2 (protein kinase N2)
- Pofut1 (protein O-fucosyltransferase 1)
- Polb (polymerase (DNA directed), beta)
- Ptprj (protein tyrosine phosphatase receptor type J)
- Rad9a (RAD9 checkpoint clamp component A)
- Rbl2 (RB transcriptional corepressor like 2)
- Rere (arginine glutamic acid dipeptide (RE) repeats)
- Rfx3 (regulatory factor X, 3 (influences HLA class II expression))
- Rttn (rotatin)
- Smad5 (SMAD family member 5)
- Smg1 (SMG1 nonsense mediated mRNA decay associated PI3K related kinase)
- Sufu (SUFU negative regulator of hedgehog signaling)
- Tal1 (T cell acute lymphocytic leukemia 1)
- Tbx5 (T-box 5)
- Tbx6 (T-box 6)
- Tctn3 (tectonic family member 3)
- Tgfb2 (transforming growth factor, beta 2)
- Tnnt2 (troponin T2, cardiac)
- Ttbk2 (tau tubulin kinase 2)
- Usp9x (ubiquitin specific peptidase 9, X chromosome)
- Wasf2 (WASP family, member 2)
- Wdr35 (WD repeat domain 35)
